Compound: CHEMBL16410
Species: Homo sapiens
Database: DSigDB
Evidence: ChEMBL activity

Targets (1):
- CYP2D6 (cytochrome P450 family 2 subfamily D member 6 (gene/pseudogene)): AC50 25118.9 nM; Potency 25118.9 nM
